GO term: regulation of inflammatory response
Species: Sus scrofa
Database: Gene Ontology annotations
Description: Any process that modulates the frequency, rate or extent of the inflammatory response, the immediate defensive reaction (by vertebrate tissue) to infection or injury caused by chemical or physical agents.
Identifier: GO:0050727
Parent terms: is a regulation of defense response; is a regulation of response to external stimulus
Regulates: regulates inflammatory response
Child terms with annotated genes: regulation of acute inflammatory response (13); regulation of chronic inflammatory response (1); regulation of inflammatory response to antigenic stimulus (8); negative regulation of inflammatory response (79); positive regulation of inflammatory response (81); regulation of respiratory burst involved in inflammatory response (2); regulation of inflammatory response to wounding (6); regulation of neuroinflammatory response (18); regulation of histamine secretion by mast cell (4)
Aspect: biological process
Evidence codes: IBA biological aspect of ancestor; IEA electronic annotation; ISS sequence or structural similarity

Genes annotated directly (4):
- ALOX15 (arachidonate 15-lipoxygenase): involved in, IEA; ISS
- ANXA1 (annexin A1): involved in, IEA; ISS
- CASP1 (caspase 1): involved in, IBA; ISS
- AHSG (alpha 2-HS glycoprotein): involved in, ISS; IBA

Genes annotated directly: involved in, IEA (32):
A0A8D1E428 ABHD12 ACE2 ADAMTS12 AGER AKNA ALOX5 AREL1 ARMH4 BRD4 BST1 CCR2 CYLD FBXL2 FEM1A GPSM3 JAK2 LACC1 LETMD1 LRRC19 MGLL MYD88 NR1D2 PIK3AP1 PSMA6
RELA SETD6 SHPK TLR4 TLR9 TNC USP18

Genes annotated directly: involved in, IBA; IEA (5):
- GGT1 (gamma-glutamyltransferase 1)
- NLRP6 (NLR family pyrin domain containing 6)
- SBNO2 (strawberry notch homolog 2)
- SEMA7A (semaphorin 7A)
- SPATA2 (spermatogenesis associated 2)

Genes annotated directly: involved in, IBA (11):
CASP2, IL1R1, IL36R, NLRP11, NLRP12, NLRP13, NLRP4, NLRP5, NLRP7, NLRP8, NLRP9

Further genes annotated to more specific terms (151):
ACOD1, AGT, AHR, APOE, APP, ARNT, C15orf39, CALHM2, CAMK2N1, CASP3, CCL3L1, CCN3, CCN4, CCR1, CD200R1, CD200R1L, CD24, CD47, CD69, CD81, CEBPA, CST7, DAGLA, DNASE1, DNASE1L3,
ELF4, ENPP3, ETS1, EXTL3, F12, F1SV36, F1SV37, FAM76B, FNDC4, FXR1, GATA3, GBA1, GBP1, GHRL, GHSR, GPER1, GPR31, GPR4, GPS2, GSDMD, HYAL2, IFI35, IFNG, IL10, IL10RA,
IL13, IL17RA, IL18, IL22, IL22RA1, IL33, IL33R, IL4, IL6, INS, ISL1, LBP, LOC100517427, LOC100737180, LOC110260995, LPCAT3, LPL, MACIR, MAPK13, MAPK3, MATCAP2, MDK, MFHAS1, MIR92A-1, MMP8,
NECAP1, NFATC1, NFKB1, NFKBIA, NFKBIZ, NINJ1, NLRC3, NMI, NR1D1, NR1H2, NR1H3, NR1H4, NUPR1, OSM, OTULIN, PDE2A, PLA2G2D, PLA2G3, PLCG2, PPARA, PPP1R13L, PRMT2, PROC, PSMA1, PSMB4,
PTGER4, PTGIS, PTGS2, PTPN6, PYCARD, RB1, RIPK1, S100A8, SELENOS, SERPINE1, SETD4, SHARPIN, SMPDL3B, SNCA, SNX4, SOD1, SPHK1, STAP1, STAT5A, STAT5B, SYK, TAFA3, TGFB1, TIPE2, TLR2,
TLR3, TLR6, TLR7, TNF, TNFAIP3, TNFAIP6, TNFRSF11A, TNFRSF1A, TNFRSF1B, TNFSF11, TRADD, TRAF1, TRAF2, TREM2, TRIM45, TRIM65, TTBK1, TTC1, TYRO3, VAMP7, VAMP8, VPS35, WNT5A, ZDHHC5, ZDHHC9,
ZP3
